Compound: MRS5980
Species: Homo sapiens
Database: Probes & Drugs

Targets (4):
- ADORA3 (adenosine A3 receptor): agonist; biochemical pActivity 8.71; cellular pActivity 9.15
- KCNH2 (potassium voltage-gated channel subfamily H member 2): biochemical pActivity 4.89
- SLC6A2 (solute carrier family 6 member 2): cellular pActivity 5.93
- SLC6A3 (solute carrier family 6 member 3): cellular pActivity 6.88
